Set: MP_INCREASED_T_HELPER_1_CELL_NUMBER
Species: Mus musculus
Database: MSigDB 2026.2.Mm, Mammalian Phenotype Ontology
Description: greater number of the subset of the type of T-helper cell whose cytokine production favors cellular immune responses and delayed type hypersensitivity
Exact source: MP:0008086

Members (16):
B2m, Dusp14, Il9r, Itgb2, Lgals9, Mbd2, Nlrp3, Nup210, Pdcd1, Reg3g, Tap1, Tgfb1, Tnfsf12, Unc93b1, Vsig4, Vtcn1
